Gene list: Primary dystonia, DYT2 type ORPHA:99657
Species: Homo sapiens
Database: Enrichr library Orphanet Augmented 2021
Set type: genes associated with a disease
Resource: http://www.orphadata.org/

Genes (101):
- ABCC8 (ATP binding cassette subfamily C member 8)
- ACTL6B (actin like 6B)
- ADGRA1 (adhesion G protein-coupled receptor A1)
- APLP1 (amyloid beta precursor like protein 1)
- ASIC2 (acid sensing ion channel subunit 2)
- ASTN1 (astrotactin 1)
- ATP2B3 (ATPase plasma membrane Ca2+ transporting 3)
- BRINP2 (BMP/retinoic acid inducible neural specific 2)
- BRSK2 (BR serine/threonine kinase 2)
- BSN (bassoon presynaptic cytomatrix protein)
- CA10 (carbonic anhydrase 10 (inactive))
- CACNA1B (calcium voltage-gated channel subunit alpha1 B)
- CACNG7 (calcium voltage-gated channel auxiliary subunit gamma 7)
- CALY (calcyon neuron specific vesicular protein)
- CAMKV (CaM kinase like vesicle associated)
- CASKIN1 (CASK interacting protein 1)
- CDH22 (cadherin 22)
- CDK5R2 (cyclin dependent kinase 5 regulatory subunit 2)
- CELF3 (CUGBP Elav-like family member 3)
- CELF5 (CUGBP Elav-like family member 5)
- CHD5 (chromodomain helicase DNA binding protein 5)
- CLVS2 (clavesin 2)
- CNTN2 (contactin 2)
- CPLX2 (complexin 2)
- CRHR1 (corticotropin releasing hormone receptor 1)
- ELAVL3 (ELAV like RNA binding protein 3)
- FAIM2 (Fas apoptotic inhibitory molecule 2)
- FAM163B (family with sequence similarity 163 member B)
- GABRG2 (gamma-aminobutyric acid type A receptor subunit gamma2)
- GAP43 (growth associated protein 43)
- GNG3 (G protein subunit gamma 3)
- GRIA2 (glutamate ionotropic receptor AMPA type subunit 2)
- GRIN1 (glutamate ionotropic receptor NMDA type subunit 1)
- GRM5 (glutamate metabotropic receptor 5)
- HAPLN2 (hyaluronan and proteoglycan link protein 2)
- HPCA (hippocalcin)
- HRH3 (histamine receptor H3)
- HTR5A (5-hydroxytryptamine receptor 5A)
- JPH3 (junctophilin 3)
- KCNC1 (potassium voltage-gated channel subfamily C member 1)
- KCNJ4 (potassium inwardly rectifying channel subfamily J member 4)
- KCNJ9 (potassium inwardly rectifying channel subfamily J member 9)
- KCNQ2 (potassium voltage-gated channel subfamily Q member 2)
- KIF1A (kinesin family member 1A)
- KIF5A (kinesin family member 5A)
- LGI3 (leucine rich repeat LGI family member 3)
- LHFPL4 (LHFPL tetraspan subfamily member 4)
- LY6H (lymphocyte antigen 6 family member H)
- MAPK8IP2 (mitogen-activated protein kinase 8 interacting protein 2)
- MMD2 (monocyte to macrophage differentiation associated 2)
- NCAN (neurocan)
- NDRG4 (NDRG family member 4)
- NEUROD6 (neuronal differentiation 6)
- NGB (neuroglobin)
- NSG2 (neuronal vesicle trafficking associated 2)
- NTSR2 (neurotensin receptor 2)
- NXPH1 (neurexophilin 1)
- NYAP1 (neuronal tyrosine phosphorylated phosphoinositide-3-kinase adaptor 1)
- OLFM3 (olfactomedin 3)
- OPCML (opioid binding protein/cell adhesion molecule like)
- PABPC1L2B (poly(A) binding protein cytoplasmic 1 like 2B)
- PAK5 (p21 (RAC1) activated kinase 5)
- PCDH8 (protocadherin 8)
- PHYHIP (phytanoyl-CoA 2-hydroxylase interacting protein)
- PLPPR5 (phospholipid phosphatase related 5)
- PRKCG (protein kinase C gamma)
- PSD2 (pleckstrin and Sec7 domain containing 2)
- RIT2 (Ras like without CAAX 2)
- SCRT1 (scratch family transcriptional repressor 1)
- SEPTIN3 (septin 3)
- SH3GL2 (SH3 domain containing GRB2 like 2, endophilin A1)
- SLC12A5 (solute carrier family 12 member 5)
- SLC32A1 (solute carrier family 32 member 1)
- SLC8A2 (solute carrier family 8 member A2)
- SLITRK1 (SLIT and NTRK like family member 1)
- SNAP25 (synaptosome associated protein 25)
- SNAP91 (synaptosome associated protein 91)
- SNCB (synuclein beta)
- SPTBN4 (spectrin beta, non-erythrocytic 4)
- SRRM3 (serine/arginine repetitive matrix 3)
- ST8SIA3 (ST8 alpha-N-acetyl-neuraminide alpha-2,8-sialyltransferase 3)
- STMN2 (stathmin 2)
- SULT4A1 (sulfotransferase family 4A member 1)
- SYN1 (synapsin I)
- SYNPR (synaptoporin)
- SYP (synaptophysin)
- SYT1 (synaptotagmin 1)
- SYT4 (synaptotagmin 4)
- TAGLN3 (transgelin 3)
- TCEAL5 (transcription elongation factor A like 5)
- TCEAL6 (transcription elongation factor A like 6)
- TMEM151A (transmembrane protein 151A)
- TMEM151B (transmembrane protein 151B)
- TMEM179 (transmembrane protein 179)
- TMEM196 (transmembrane protein 196)
- TMEM59L (transmembrane protein 59 like)
- TTBK1 (tau tubulin kinase 1)
- TTC9B (tetratricopeptide repeat domain 9B)
- UNC13A (unc-13 homolog A)
- VSTM2B (V-set and transmembrane domain containing 2B)
- ZDHHC22 (zDHHC palmitoyltransferase 22)
